GO term: interleukin-9 receptor activity
Species: Sus scrofa
Database: Gene Ontology annotations
Description: Combining with interleukin-9 and transmitting the signal from one side of the membrane to the other to initiate a change in cell activity.
Identifier: GO:0004919
Synonyms: IL-9 receptor activity; IL-9R
Parent terms: is a cytokine receptor activity
Aspect: molecular function
Evidence codes: IBA biological aspect of ancestor; IEA electronic annotation

Genes annotated directly (1):
- IL9R (interleukin 9 receptor): enables, IBA; IEA
